Brain Infarction, Posterior Circulation
Homo sapiens, DisGeNET, curated associations

UMLS: C0751953
Class: Disease or Syndrome

Associated genes (5):
- CYBB (cytochrome b-245 beta chain): score 0.30; CTD; 1 papers
- FGF2 (fibroblast growth factor 2): score 0.30; CTD; 1 papers
- GPR17 (G protein-coupled receptor 17): score 0.30; CTD; 1 papers
- PLAT (plasminogen activator, tissue type): score 0.30; CTD; 1 papers
- SIRT1 (sirtuin 1): score 0.30; CTD; 1 papers
